# pentosyltransferase activity

Organism: Pseudomonas aeruginosa PAO1
Source: Gene Ontology annotations
Aspect: molecular function
Evidence codes: IBA biological aspect of ancestor; IEA electronic annotation

Catalysis of the transfer of a pentosyl group from one compound (donor) to another (acceptor).

Genes annotated directly (2):
- PA4818 (hypothetical protein): enables, IBA
- arnT (4-amino-4-deoxy-L-arabinose lipid A transferase): enables, IEA; IBA

Genes annotated directly: enables, IEA (7):
- trpD (anthranilate phosphoribosyltransferase)
- PA0378 (monofunctional biosynthetic peptidoglycan transglycosylase)
- nadC (nicotinate-nucleotide pyrophosphorylase)
- hisH1 (imidazole glycerol phosphate synthase subunit HisH)
- PA3004 (S-methyl-5'-thioinosine phosphorylase)
- hisH2 (imidazole glycerol phosphate synthase subunit HisH)
- PA5298 (xanthine phosphoribosyltransferase)

Further genes annotated to more specific terms (23):
- purF (amidophosphoribosyltransferase)
- PA0054 (RNA 2'-phosphotransferase-like protein)
- PA4645 (hypoxanthine-guanine phosphoribosyltransferase)
- pyrE (orotate phosphoribosyltransferase)
- PA4543 (hypothetical protein)
- pyrR (bifunctional pyrimidine regulatory protein PyrR/uracil phosphoribosyltransferase)
- PA2609 (hypothetical protein)
- exoS (exoenzyme S)
- exoT (exoenzyme T)
- PA1574 (hypothetical protein)
- PA1469 (hypothetical protein)
- hisF2 (imidazole glycerol phosphate synthase subunit HisF)
- eta
- PA1197 (NAD-dependent protein deacylase)
- upp (uracil phosphoribosyltransferase)
- phnB (anthranilate synthase component II)
- arnC (undecaprenyl-phosphate 4-deoxy-4-formamido-L-arabinose transferase)
- cobU (nicotinate-nucleotide--dimethylbenzimidazole phosphoribosyltransferase)
- ptxR (HTH-type transcriptional regulator PtxR)
- hisG (ATP phosphoribosyltransferase)
- tgt (queuine tRNA-ribosyltransferase)
- apt (adenine phosphoribosyltransferase)
- hisF1 (imidazole glycerol phosphate synthase subunit HisF)

Identifier: GO:0016763
Synonyms: transferase activity, transferring pentosyl groups
Parent terms: is a glycosyltransferase activity
Child terms with annotated genes: imidazoleglycerol-phosphate synthase activity (4); ATP phosphoribosyltransferase activity (1); NAD+ poly-ADP-ribosyltransferase activity (3); amidophosphoribosyltransferase activity (1); anthranilate phosphoribosyltransferase activity (2); nicotinate-nucleotide diphosphorylase (carboxylating) activity (1); orotate phosphoribosyltransferase activity (1); purine-nucleoside phosphorylase activity (4); uracil phosphoribosyltransferase activity (2); tRNA-guanosine(34) queuine transglycosylase activity (1); nicotinate-nucleotide-dimethylbenzimidazole phosphoribosyltransferase activity (1); pyrimidine-nucleoside phosphorylase activity (2); NAD+-diphthamide ADP-ribosyltransferase activity (1); undecaprenyl-phosphate 4-deoxy-4-formamido-L-arabinose transferase activity (1); 4-amino-4-deoxy-L-arabinose transferase activity (1); purine phosphoribosyltransferase activity (3); NAD+-protein mono-ADP-ribosyltransferase activity (2)
